Compound: Phenyl 4-aminosalicylate
Species: Homo sapiens
Database: DSigDB
Evidence: approved drug, PubChem bioassay activity

Targets (3):
- ATAD5 (ATPase family AAA domain containing 5): ATAD5 Potency (uM) 9.43918 uM; Potency 9.4392 uM
- CYP3A4 (cytochrome P450 family 3 subfamily A member 4): Potency 15.8489 uM
- ESR1 (estrogen receptor 1): Potency 6.6824 uM; Ratio Potency (uM) 8.8085 uM; Potency 13.4481 uM
